MG(20:4(8Z,11Z,14Z,17Z)/0:0/0:0)
Homo sapiens, Harmonizome dataset HMDB Metabolites of Enzymes

Link: http://www.hmdb.ca/metabolites/HMDB11579
Set type: metabolite
Association: protein-metabolite associations by manual literature curation
Measurement: association by literature curation

Genes (8):
- MOGAT2 (monoacylglycerol O-acyltransferase 2)
- AGK (acylglycerol kinase)
- MOGAT3 (monoacylglycerol O-acyltransferase 3)
- MGLL (monoglyceride lipase)
- ENPP6 (ectonucleotide pyrophosphatase/phosphodiesterase 6)
- ACP6 (acid phosphatase 6, lysophosphatidic)
- MOGAT1 (monoacylglycerol O-acyltransferase 1)
- LIPE (lipase E, hormone sensitive type)
